# galactoside binding

Organism: Rattus norvegicus
Source: Gene Ontology annotations
Aspect: molecular function
Evidence codes: IBA biological aspect of ancestor; IDA direct assay; IEA electronic annotation; ISO sequence orthology

Binding to a glycoside in which the sugar group is galactose.

Genes annotated directly (7):
- Lgals2 (galectin 2): enables, IDA PMID:9882446; IBA
- Glb1 (galactosidase, beta 1): enables, IDA PMID:8702598
- Lgals4 (galectin 4): enables, IEA; ISO
- Slc2a3 (solute carrier family 2 member 3): enables, IDA PMID:8645164
- Lgals9 (galectin 9): enables, IBA
- Gla (galactosidase, alpha): enables, IDA PMID:8702598
- Lgals5 (galectin 5): enables, IBA; ISO

Identifier: GO:0016936
Parent terms: is a carbohydrate derivative binding
